oxaloacetate transport
Xenopus tropicalis, Gene Ontology annotations

The directed movement of oxaloacetate, the anion of oxobutanedioic acid, into, out of or within a cell, or between cells, by means of some agent such as a transporter or pore.

Identifier: GO:0015729
Parent terms: is a C4-dicarboxylate transport
Aspect: biological process
Evidence codes: IBA biological aspect of ancestor

Genes annotated directly (2):
- cd151 (CD151 molecule (Raph blood group)): involved in, IBA
- slc13a5 (solute carrier family 13 member 5): involved in, IBA
